GO term: allantoin metabolic process
Species: Canis lupus familiaris
Database: Gene Ontology annotations
Description: The chemical reactions and pathways involving allantoin, (2,5-dioxo-4-imidazolidinyl)urea, an intermediate or end product of purine catabolism.
Identifier: GO:0000255
Synonyms: allantoin metabolism
Parent terms: is a metabolic process
Child terms with annotated genes: allantoin catabolic process (1)
Aspect: biological process
Evidence codes: IEA electronic annotation

Genes annotated directly: involved in, IEA (4):
- NT5C1A (5'-nucleotidase, cytosolic IA)
- XDH (xanthine dehydrogenase)
- URAD (ureidoimidazoline (2-oxo-4-hydroxy-4-carboxy-5-) decarboxylase)
- PNP (purine nucleoside phosphorylase)

Further genes annotated to more specific terms (1):
- ALLC (allantoicase)
